# embryonic limb morphogenesis

Organism: Homo sapiens
Source: Harmonizome dataset GO Biological Process Annotations 2015
Set type: biological process

The process, occurring in the embryo, by which the anatomical structures of the limb are generated and organized. A limb is an appendage of an animal used for locomotion or grasping. (Gene Ontology, GO_0030326)

Genes (89):
- ACD (ACD shelterin complex subunit and telomerase recruitment factor)
- AFF3 (ALF transcription elongation factor 3)
- ALDH1A2 (aldehyde dehydrogenase 1 family member A2)
- ALX1 (ALX homeobox 1)
- ALX3 (ALX homeobox 3)
- ALX4 (ALX homeobox 4)
- BMP4 (bone morphogenetic protein 4)
- BMP7 (bone morphogenetic protein 7)
- CHD7 (chromodomain helicase DNA binding protein 7)
- CRABP2 (cellular retinoic acid binding protein 2)
- CTNNB1 (catenin beta 1)
- CYP26B1 (cytochrome P450 family 26 subfamily B member 1)
- DICER1 (dicer 1, ribonuclease III)
- DKK1 (dickkopf Wnt signaling pathway inhibitor 1)
- DLX5 (distal-less homeobox 5)
- DLX6 (distal-less homeobox 6)
- DYNC2H1 (dynein cytoplasmic 2 heavy chain 1)
- EN1 (engrailed homeobox 1)
- FBN2 (fibrillin 2)
- FBXW4 (F-box and WD repeat domain containing 4)
- FGF4 (fibroblast growth factor 4)
- FGF8 (fibroblast growth factor 8)
- FGF9 (fibroblast growth factor 9)
- FGFR1 (fibroblast growth factor receptor 1)
- FRAS1 (Fraser extracellular matrix complex subunit 1)
- GDF5 (growth differentiation factor 5)
- GJA5 (gap junction protein alpha 5)
- GNAS (GNAS complex locus)
- GPC3 (glypican 3)
- GREM1 (gremlin 1, DAN family BMP antagonist)
- HOXA10 (homeobox A10)
- HOXA11 (homeobox A11)
- HOXA13 (homeobox A13)
- HOXA9 (homeobox A9)
- HOXC10 (homeobox C10)
- HOXD10 (homeobox D10)
- HOXD11 (homeobox D11)
- HOXD9 (homeobox D9)
- IFT122 (intraflagellar transport 122)
- LEF1 (lymphoid enhancer binding factor 1)
- LNPK (lunapark, ER junction formation factor)
- LRP5 (LDL receptor related protein 5)
- LRP6 (LDL receptor related protein 6)
- MBNL1 (muscleblind like splicing regulator 1)
- MECOM (MDS1 and EVI1 complex locus)
- MED1 (mediator complex subunit 1)
- MEGF8 (multiple EGF like domains 8)
- MSX1 (msh homeobox 1)
- MSX2 (msh homeobox 2)
- MYH3 (myosin heavy chain 3)
- NIPBL (NIPBL cohesin loading factor)
- NOTCH1 (notch receptor 1)
- NOTCH2 (notch receptor 2)
- OSR1 (odd-skipped related transcription factor 1)
- OSR2 (odd-skipped related transciption factor 2)
- PBX1 (PBX homeobox 1)
- PBX2 (PBX homeobox 2)
- PITX1 (paired like homeodomain 1)
- PITX2 (paired like homeodomain 2)
- PRRX1 (paired related homeobox 1)
- PRRX2 (paired related homeobox 2)
- PSEN1 (presenilin 1)
- PSEN2 (presenilin 2)
- PTCH1 (patched 1)
- RARB (retinoic acid receptor beta)
- RARG (retinoic acid receptor gamma)
- RDH10 (retinol dehydrogenase 10)
- RPGRIP1L (RPGRIP1 like)
- RSPO2 (R-spondin 2)
- RUNX2 (RUNX family transcription factor 2)
- SALL4 (spalt like transcription factor 4)
- SHH (sonic hedgehog signaling molecule)
- SHOX2 (SHOX homeobox 2)
- SKI (SKI proto-oncogene)
- SMARCA4 (SWI/SNF related BAF chromatin remodeling complex subunit ATPase 4)
- SP8 (Sp8 transcription factor)
- SP9 (Sp9 transcription factor)
- TBX3 (T-box transcription factor 3)
- TBX4 (T-box transcription factor 4)
- TBX5 (T-box transcription factor 5)
- TFAP2A (transcription factor AP-2 alpha)
- TP63 (tumor protein p63)
- TWIST1 (twist family bHLH transcription factor 1)
- WDR19 (WD repeat domain 19)
- WNT3 (Wnt family member 3)
- WNT7A (Wnt family member 7A)
- WNT9A (Wnt family member 9A)
- ZBTB16 (zinc finger and BTB domain containing 16)
- ZNF358 (zinc finger protein 358)

Link: http://amigo.geneontology.org/amigo/term/GO:0030326
